Organism: Salmonella enterica Typhimurium LT2
Source: iModulonDB, dataset core
Method: independent component analysis of an RNA expression compendium
Expression variance explained: 0.58%

Member genes:
- STM0017: putative protein [Transcription]
- stiA (STM0177): putative fimbrial subunit [Cell motility]
- safB (STM0300): putative fimbriae assembly chaparone [Cell wall/membrane/envelope biogenesis]
- aes (STM0490): acetyl esterase [Lipid transport and metabolism]
- fimY (STM0550): putative regulatory protein [Transcription]
- entD (STM0584): enterochelin synthetase, component D (phoshpantetheinyltransferase) [Coenzyme transport and metabolism]
- citE (STM0622): citrate lyase beta chain (acyl lyase subunit) [Carbohydrate transport and metabolism]
- ybeQ (STM0654): putative TPR repeat protein
- STM0715: putative cytoplasmic protein
- ybjM (STM0871): putative inner membrane protein [Function unknown]
- STM0885: putative inner membrane protein; homology to SgaT from Vibrio [Carbohydrate transport and metabolism]
- ycdC (STM1122): putative transcriptional repressor (TetR/AcrR family) [Transcription]
- yceK (STM1152): putative outer membrane lipoprotein [Function unknown]
- ymfC (STM1237): putative ribosomal large subunit pseudouridine synthase [Translation, ribosomal structure and biogenesis]
- STM1301: putative mutator MutT protein [Replication, recombination and repair]
- ydiQ (STM1354): putative electron transfer flavoprotein [Energy production and conversion]
- orf32 (STM1380): putative hydrolase or acyltransferase [Lipid transport and metabolism]
- ssrB (STM1391): secretion system regulator: transcriptional activator [Transcription]
- ssrA (STM1392): secretion system regulator: Sensor component [Signal transduction mechanisms]
- ydgR (STM1452): putative POT family peptide transport protein [Intracellular trafficking, secretion, and vesicular transport]
- rpsV (STM1565): 30S ribosomal subunit protein S22 [Translation, ribosomal structure and biogenesis]
- ydcX (STM1596): putative inner membrane protein [Function unknown]
- STM1632: putative inner membrane protein [Function unknown]
- STM1678: putative 2'-hydroxyisoflavone reductase [Carbohydrate transport and metabolism]
- yoaH (STM1823): putative cytoplasmic protein [Function unknown]
- STM2156A: putative 16.9 kd lipoprotein precursor [Function unknown]
- STM2303: putative inner membrane protein [Intracellular trafficking, secretion, and vesicular transport]
- STM2329: putative cytoplasmic protein
- STM2509: putative IS3-like transposase [Replication, recombination and repair]
- STM2547: putative hydrolase [Function unknown]
- STM2690: putative outer membrane efflux protein [Cell wall/membrane/envelope biogenesis]
- ygaE (STM2794): putative GntR family transcriptional repressor [Transcription]
- ygbF (STM2937): putative inner membrane protein [Replication, recombination and repair]
- yhbP (STM3270): putative cytoplasmic protein [Function unknown]
- yhcR (STM3366): putative inner membrane protein [Function unknown]
- STM3532: putative dihydrodipicolinate synthetase [Amino acid transport and metabolism]
- STM3549: putative inner membrane protein [Function unknown]
- STM3600: putative sugar kinases [Carbohydrate transport and metabolism]
- STM3771: putative phosphotransferase system enzyme IIB [Carbohydrate transport and metabolism]
- yidY (STM3847): putative MFS family tranport protein [Intracellular trafficking, secretion, and vesicular transport]
- yihP (STM4018): putative GPH family transport protein [Carbohydrate transport and metabolism]
- STM4155: putative inner membrane protein
- STM4252: putative inner membrane protein
- STM4253: putative outer membrane lipoprotein
- STM4309: putative periplasmic or exported protein [Function unknown]
- ecnR (STM4337): putative luxR family bacterial regulatory protein [Transcription]
- bglJ (STM4548): transcriptional regulator (activator) of bgl operon [Transcription]
- STM4574: putative outer membrane protein [Cell motility]
- sthE (STM4591): putative major fimbrial subunit [Cell motility]

iModulon: unchar-12 iModulon
Category: Uncharacterized
